# GOBP_VENOUS_BLOOD_VESSEL_DEVELOPMENT

Organism: Homo sapiens
Source: MSigDB 2026.2.Hs, GO biological process

venous blood vessel development

Members (13):
ACVR2B, ACVRL1, APLNR, BMPR2, CCBE1, CHRD, ENG, FOXF1, NOTCH1, PROX1, SEMA3C, TBX20, VEGFA

Exact source: GO:0060841
